# CA4

Organism: Caenorhabditis elegans
Source: WormBase anatomy annotations

Male specific neuron, innervates dorsal muscles

Genes expressed here (4):
- cho-1 (High-affinity choline transporter 1): WBPaper00049020
- gpa-15 (Guanine nucleotide-binding protein alpha-15 subunit): uncertain, WBPaper00003465
- ida-1 (Receptor-type tyrosine-protein phosphatase-like ida-1): WBPaper00004433
- unc-17 (Vesicular acetylcholine transporter unc-17): WBPaper00049020

Identifier: WBbt:0003806
Parent terms: is a serotonergic neuron; is a CA neuron
